# fatty acid synthase activity (GO:0004312)

Organism: Drosophila melanogaster
Source: FlyEnrichr library GO Molecular Function 2018
Set type: genes annotated to a Gene Ontology molecular function

Genes (23):
- CG18609 (uncharacterized protein)
- CG6660 (uncharacterized protein)
- CG9459 (uncharacterized protein)
- CG17821 (uncharacterized protein)
- FASN1 (Fatty acid synthase 1)
- CG5326 (uncharacterized protein)
- Elovl7 (ELOVL fatty acid elongase 7)
- eloF (elongase F)
- Baldspot (baldspot)
- CG31141 (uncharacterized protein)
- Elo68beta (Elongase 68beta)
- bond (james bond)
- FASN2 (Fatty acid synthase 2)
- CG33110 (uncharacterized protein)
- CG8534 (uncharacterized protein)
- sit (stuck in traffic)
- beg (bad egg)
- CG31522 (uncharacterized protein)
- CG30008 (uncharacterized protein)
- CG31523 (uncharacterized protein)
- CG9458 (uncharacterized protein)
- CG16904 (uncharacterized protein)
- Elo68alpha (Elongase 68alpha)
